Gene set: PMC7204400-Data Sheet 1.xlsx-Supplementary Table 2-Supplementary Table 2 Look-up In The Meta-Analysis Results Of Variants In Loci Identified By Previous European Ancestry GWAS
Species: Homo sapiens
Database: Enrichr library Rummagene signatures
Study: PMC7204400
Set type: gene sets mined from supplementary tables of open-access papers
Resource: https://rummagene.com/

Labelled up (17):
ACYP2, CTC1, DCAF4, DCAF4L1, DCAF4L2, MYNN, NAF1, PXK, STN1, TERT, ZBTB46, ZNF107, ZNF208, ZNF729, ZNF880, ZNF91, ZNF99
